TG(22:2(13Z,16Z)/16:0/20:4(8Z,11Z,14Z,17Z))
Homo sapiens, Harmonizome dataset HMDB Metabolites of Enzymes

Link: http://www.hmdb.ca/metabolites/HMDB54366
Set type: metabolite
Association: protein-metabolite associations by manual literature curation
Measurement: association by literature curation

Genes (34):
APOA1, APOA4, APOA5, APOB, APOC3, APOE, CD36, CEL, CES1, CETP, CPT1A, CPT1B, CPT2, DGAT1, DGAT2, LIPA, LIPC, LIPE, LIPF, LIPG, LPL, MGLL, MOGAT1, MOGAT2, MOGAT3,
MTTP, P4HB, PLB1, PNLIP, PNLIPRP1, PNLIPRP2, PNPLA3, PNPLA4, SLC27A1
